Gene list: ceramide transfer activity
Species: Homo sapiens
Database: Harmonizome dataset GO Molecular Function Annotations 2023
Link: http://amigo.geneontology.org/amigo/term/GO:0120017
Set type: molecular function
Association: gene-molecular function associations from curated gene annotations
Measurement: association by literature curation

Genes (7):
- CERT1 (ceramide transporter 1)
- CPTP (ceramide-1-phosphate transfer protein)
- GLTP (glycolipid transfer protein)
- GLTPD2 (glycolipid transfer protein domain containing 2)
- MTTP (microsomal triglyceride transfer protein)
- PLEKHA8P1 (pleckstrin homology domain containing A8 pseudogene 1)
- PLTP (phospholipid transfer protein)
